# proepicardium cell migration involved in pericardium morphogenesis (GO:0003345)

Organism: Mus musculus
Source: miEAA, GO Annotations indirect mature

microRNAs (1):
- mmu-miR-653-5p
